ER to Golgi transport vesicle membrane
Candida albicans SC5314, Gene Ontology annotations

The lipid bilayer surrounding a vesicle transporting substances from the endoplasmic reticulum to the Golgi.

Identifier: GO:0012507
Synonyms: COPII coated vesicle membrane; endoplasmic reticulum to Golgi transport vesicle membrane; endoplasmic reticulum-Golgi transport vesicle membrane; ER to Golgi constitutive secretory pathway transport vesicle membrane; ER-Golgi transport vesicle membrane
Parent terms: is a transport vesicle membrane; is a coated vesicle membrane; part of COPII-coated ER to Golgi transport vesicle
Child terms with annotated genes: COPII vesicle coat (8)
Aspect: cellular component
Evidence codes: IBA biological aspect of ancestor

Genes annotated directly: is active in, IBA (5):
- CAALFM_C102510WA (uncharacterized protein)
- CAALFM_C503140CA (uncharacterized protein)
- SEC22 (SNAP receptor)
- USO1 (Uso1p)
- VTI1 (v-SNARE protein)

Further genes annotated to more specific terms (8):
PGA63, SAR1, CAALFM_C701660CA, SEC24, CAALFM_C203410WA, SEC23, CAALFM_C302080WA, SEC13
